WP387 IL 6 signaling pathway
Mus musculus, miEAA, miRWalk Pathways mature

microRNAs (54):
- mmu-miR-486a-5p
- mmu-miR-19b-3p
- mmu-miR-15a-5p
- mmu-miR-133a-3p
- mmu-miR-139-5p
- mmu-miR-34b-5p
- mmu-miR-503-5p
- mmu-miR-709
- mmu-mir-483
- mmu-miR-200c-3p
- mmu-miR-149-5p
- mmu-miR-758-3p
- mmu-miR-297a-5p
- mmu-miR-141-3p
- mmu-miR-200b-3p
- mmu-miR-31-5p
- mmu-miR-16-5p
- mmu-miR-181a-5p
- mmu-miR-1a-3p
- mmu-miR-541-5p
- mmu-miR-30e-5p
- mmu-miR-483-5p
- mmu-miR-106a-5p
- mmu-miR-92a-3p
- mmu-miR-335-5p
- mmu-miR-106b-5p
- mmu-miR-7b-5p
- mmu-miR-181b-5p
- mmu-miR-375-3p
- mmu-miR-466h-5p
- mmu-miR-324-3p
- mmu-mir-29a
- mmu-miR-223-3p
- mmu-let-7b-5p
- mmu-miR-9-5p
- mmu-miR-20a-5p
- mmu-miR-26a-5p
- mmu-miR-93-5p
- mmu-miR-142a-3p
- mmu-miR-126a-3p
- mmu-mir-132
- mmu-miR-24-3p
- mmu-miR-122-5p
- mmu-miR-155-5p
- mmu-miR-425-5p
- mmu-miR-301b-3p
- mmu-miR-132-3p
- mmu-miR-136-5p
- mmu-miR-124-3p
- mmu-miR-101a-3p
- mmu-miR-146a-5p
- mmu-miR-17-5p
- mmu-miR-190a-5p
- mmu-miR-340-5p
